gga-miR-383-5p
Gallus gallus, miRDB v6.0

Method: targets predicted by MirTarget, scored from 50 to 100; a score above 80 is most likely real

Predicted targets, score 80 to 90 (46):
APP, ARID2, BACE1, BMPR1A, CA3, CAMKK2, CCDC92, CENPL, CORO1C, DPY19L3, DTX3L, DYNLT1, FGF6, GPER1, GREM2, HS1BP3, IGSF10, ITGA8, KIAA1328, LOC107055197, LTBP1, LYRM1, MBNL3, MGAT3, MIOS,
MON2, MYO1B, MYO7B, PLCXD2, PLXNA4, PNRC2, POMT1, PSMD5, RAB5C, RAD9B, RSBN1L, SCN9A, SELENOO, SFSWAP, TBC1D22B, THEMIS, TMEM174, TREMB1, USP25, VWA8, XKR6

Predicted targets, score 90 to 100 (13):
- BICD1 (BICD cargo adaptor 1)
- CALM1 (calmodulin 1)
- CENPF (centromere protein F)
- DMRT2 (doublesex and mab-3 related transcription factor 2)
- GHRHR-LR (growth hormone releasing hormone receptor)
- KIF26A (kinesin family member 26A)
- MYCT1 (myc target 1)
- NTNG1 (netrin G1)
- OC90 (otoconin 90)
- PPIF (peptidylprolyl isomerase F)
- PTBP3 (polypyrimidine tract binding protein 3)
- STRN3 (striatin 3)
- TMEM38A (transmembrane protein 38A)

Transcript models since retired from RefSeq, score 80 or more (33):
XM_015278639, XM_015284547, XM_015278254, XM_015277301, XM_015298736, XM_015278253, XM_015294159, XM_015281283, XM_015278245, XM_015289478, XM_003640980, XM_015294806, XM_015283613, XM_004942573, XM_015288982, XM_015294809, XM_015278249, XM_015289479, XM_015287010, XM_015294807, XM_015294810, XM_015289044, XM_015283954, XM_015283616, XM_015278248,
XM_015278247, XM_415108, XM_015278246, XM_015289955, XM_015278255, XM_015287631, XM_015283720, XM_015275130
